Disease: Neuropathy with hearing impairment
Species: Homo sapiens
Database: Orphanet rare diseases and associated genes
Description: This syndrome is characterized by the association of sensorineural hearing impairment and peripheral neuropathy.
Identifier: ORPHA:139512
Parent terms: is a Rare syndromic genetic deafness; is a Autosomal dominant hereditary demyelinating motor and sensory neuropathy

Associated genes (1):
- GJB3 (gap junction protein beta 3): disease-causing germline mutation(s), PMID:11309368
